Organism: Xenopus tropicalis
Source: Gene Ontology annotations
Aspect: molecular function
Evidence codes: IEA electronic annotation

Genes annotated directly (2):
- anpep: enables, IEA
- npepps: enables, IEA

GO term: alanyl aminopeptidase activity
Catalysis of the release of an N-terminal amino acid, preferentially alanine, from a wide range of peptides, amides and arylamides.
Identifier: GO:0016285
Synonyms: cytosol alanyl aminopeptidase activity
Parent terms: is a aminopeptidase activity
